FMNL2 (Homo sapiens): relations recorded in curated interaction databases

FMNL2 interacts with A2ML1 (BioGRID) [PMID 33961781]; ACTG1 (BioGRID) [PMID 35271311]; AHCY (IntAct) [PMID 28877994]; AK4 (BioGRID) [PMID 33961781]; AP1B1 (BioGRID) [PMID 32296183]; AP2B1 (BioGRID) [PMID 32296183]; APP (BioGRID) [PMID 21832049]; ARF6 (BioGRID) [PMID 34079125]; ARL3 (BioGRID) [PMID 35844135]; BRD3 (BioGRID) [PMID 31753913]; BRD7 (BioGRID) [PMID 30940648]; CCDC197 (BioGRID) [PMID 32296183]; CDC42 (IntAct/BioGRID) [PMID 20936779, 31871319]; CDH1 (BioGRID) [PMID 25468996]; CIAO1 (BioGRID) [PMID 23891004]; CIAO2B (BioGRID) [PMID 23891004]; CLU (IntAct) [PMID 31413325]; CRIP2 (BioGRID) [PMID 33961781]; CTTN (IntAct) [PMID 28877994]; DISC1 (IntAct) [PMID 31413325]; FBXW7 (BioGRID) [PMID 33658012]; FMNL3 (BioGRID) [PMID 33961781]; FMR1 (IntAct) [PMID 31413325]; GJD3 (BioGRID) [PMID 34079125]; GRK5 (BioGRID) [PMID 22952844].
FMNL2 interacts with H2BC21 (IntAct/BioGRID) [PMID 30021884]; HDLBP (BioGRID) [PMID 36244648]; HRAS (BioGRID) [PMID 30639242]; IVL (BioGRID) [PMID 33961781]; KCNK3 (IntAct) [PMID 36012204]; KRAS (BioGRID) [PMID 34079125]; KRT27 (BioGRID) [PMID 32296183]; LAMP3 (BioGRID) [PMID 34079125]; LCN2 (BioGRID) [PMID 33961781]; LCOR (IntAct) [PMID 35914814]; LYN (BioGRID) [PMID 34079125]; MIPOL1 (BioGRID) [PMID 32296183]; MMS19 (BioGRID) [PMID 22678362]; MYC (BioGRID) [PMID 35013218]; NAPA (IntAct) [PMID 28877994]; NAPG (IntAct) [PMID 28877994]; NECAB1 (BioGRID) [PMID 32296183]; NPHP3 (IntAct/BioGRID) [PMID 27173435]; NRIP1 (IntAct) [PMID 35914814]; NTRK1 (BioGRID) [PMID 25921289]; NUPR1 (BioGRID) [PMID 32780723]; PFN1 (BioGRID) [PMID 35271311]; PHGDH (IntAct) [PMID 28877994]; PKNOX1 (IntAct) [PMID 35914814]; PLEKHA7 (IntAct) [PMID 28877994].
FMNL2 interacts with PLPBP (BioGRID) [PMID 33961781]; PNMA1 (BioGRID) [PMID 25416956, 32296183]; POF1B (BioGRID) [PMID 33961781]; PRKN (BioGRID) [PMID 35256949]; PRPF40A (IntAct/BioGRID/HPRD) [PMID 15231748]; RAB2A (BioGRID) [PMID 34079125]; RAB35 (BioGRID) [PMID 34079125]; RAC1 (BioGRID) [PMID 31871319]; RAF1 (BioGRID) [PMID 36244648]; RHOA (BioGRID) [PMID 31871319]; RHOB (BioGRID) [PMID 31871319, 34079125]; RHOC (BioGRID) [PMID 31871319]; RHOD (BioGRID) [PMID 31871319]; RIGI (BioGRID) [PMID 32513696]; RNF123 (BioGRID) [PMID 29676528]; RPN1 (IntAct) [PMID 28877994]; RPRD1B (IntAct) [PMID 28877994]; RPSA (IntAct) [PMID 28877994]; RRBP1 (IntAct) [PMID 28877994]; RSPRY1 (IntAct) [PMID 28877994]; RYBP (IntAct) [PMID 34316702]; S100A7A (BioGRID) [PMID 33961781]; SAFB (IntAct) [PMID 28877994]; SDC4 (IntAct) [PMID 28877994]; SDR9C7 (BioGRID) [PMID 33961781].
FMNL2 interacts with SEC13 (IntAct) [PMID 28877994]; SEC23A (IntAct) [PMID 28877994]; SEC23B (IntAct) [PMID 28877994]; SEC24C (IntAct) [PMID 28877994]; SEH1L (IntAct) [PMID 28877994]; SEMA7A (IntAct) [PMID 28877994]; SEPHS1 (IntAct) [PMID 28877994]; SEPTIN2 (IntAct) [PMID 28877994]; SEPTIN7 (IntAct) [PMID 28877994]; SERPINA3 (BioGRID) [PMID 33961781]; SERPINB4 (BioGRID) [PMID 33961781]; SERPINH1 (IntAct) [PMID 28877994]; SET (IntAct) [PMID 28877994]; SETD1A (IntAct) [PMID 28877994]; SF1 (IntAct) [PMID 28877994]; SFPQ (IntAct) [PMID 28877994]; SGF29 (IntAct) [PMID 28877994]; SGTA (IntAct) [PMID 28877994]; SH3GL1 (IntAct) [PMID 28877994]; SH3KBP1 (IntAct) [PMID 28877994]; SHKBP1 (IntAct) [PMID 28877994]; SIK2 (BioGRID) [PMID 33947818]; SIPA1L3 (IntAct) [PMID 28877994]; SLBP (IntAct) [PMID 28877994]; SMN1 (IntAct) [PMID 28877994].
FMNL2 interacts with SMN2 (IntAct) [PMID 28877994]; SMTN (IntAct) [PMID 28877994]; SNRNP70 (IntAct) [PMID 28877994]; SNW1 (IntAct) [PMID 28877994]; SNX9 (IntAct) [PMID 28877994]; SORBS1 (IntAct) [PMID 28877994]; SORBS2 (IntAct) [PMID 28877994]; SPINT1 (IntAct) [PMID 28877994]; SPRYD4 (BioGRID) [PMID 33961781]; SPTAN1 (IntAct) [PMID 28877994]; SPTBN1 (IntAct) [PMID 28877994]; SQSTM1 (IntAct) [PMID 28877994]; SRC (IntAct) [PMID 28877994]; SRRM2 (IntAct) [PMID 28877994]; SRRT (IntAct) [PMID 28877994]; SSR1 (IntAct) [PMID 28877994]; STOML2 (IntAct) [PMID 28877994]; STON2 (IntAct) [PMID 28877994]; SUOX (BioGRID) [PMID 32296183]; TRIM67 (BioGRID) [PMID 36215168]; TTC3 (IntAct) [PMID 35914814]; TXN2 (BioGRID) [PMID 32296183, 33961781]; UNC119 (IntAct/BioGRID) [PMID 28514442, 33961781]; USP48 (BioGRID) [PMID 33961781]; VIRMA (BioGRID) [PMID 29507755].
FMNL2 interacts with ZRANB1 (BioGRID) [PMID 35944360].